positive regulation of protein localization to cell leading edge (GO:1905873)
Mus musculus, miEAA, GO Annotations indirect mature

microRNAs (1):
mmu-miR-541-5p
